# NADPH oxidase complex

Organism: Bos taurus
Source: Gene Ontology annotations
Aspect: cellular component
Evidence codes: IBA biological aspect of ancestor; IEA electronic annotation; ISS sequence or structural similarity

A enzyme complex of which the core is a heterodimer composed of a light (alpha) and heavy (beta) chain, and requires the cytosolic regulatory subunits at least NCF1/p47-phox, NCF2/p67-phox, NCF4/p40-phox and the small GTPase RAC1 or RAC2 for activity. Functions in superoxide generation by the NADPH-dependent reduction of O2.

Genes annotated directly (9):
- CYBA (cytochrome b-245 alpha chain): part of, ISS; IBA; IEA
- CYBB (cytochrome b-245 beta chain): part of, ISS; IBA; IEA
- DUOX1 (dual oxidase 1): part of, IBA; IEA
- DUOX2 (dual oxidase 2): part of, IBA
- NCF1 (neutrophil cytosolic factor 1): part of, IBA; IEA; ISS
- NCF2 (neutrophil cytosolic factor 2): part of, IEA; IBA
- NOX3 (NADPH oxidase 3): part of, IBA; IEA
- NOX4 (NADPH oxidase 4): part of, IBA
- NOX5 (NADPH oxidase 5): part of, IBA

Genes annotated directly: part of, IEA (4):
- DUOXA1 (dual oxidase maturation factor 1)
- NCF4 (neutrophil cytosolic factor 4)
- NOXA1 (NADPH oxidase activator 1)
- RAC1 (Rac family small GTPase 1)

Identifier: GO:0043020
Parent terms: is a plasma membrane protein complex; is a oxidoreductase complex
